GO term: N-acylphosphatidylethanolamine metabolic process
Species: Mus musculus
Database: Gene Ontology annotations
Description: The chemical reactions and pathways involving N-acylphosphatidylethanolamines. An N-acylphosphatidylethanolamine is a phosphatidylethanolamine substituted at nitrogen by an acyl group.
Identifier: GO:0070292
Synonyms: N-acylphosphatidylethanolamine metabolism; NAPE metabolic process; NAPE metabolism
Parent terms: is a phosphatidylethanolamine metabolic process
Aspect: biological process
Evidence codes: IBA biological aspect of ancestor; IDA direct assay; IEA electronic annotation; IMP mutant phenotype; ISO sequence orthology; ISS sequence or structural similarity

Genes annotated directly (7):
- Abhd4 (abhydrolase domain containing 4): involved in, IMP PMID:25853435
- Naaa (N-acylethanolamine acid amidase): involved in, ISS; ISO
- Napepld (N-acyl phosphatidylethanolamine phospholipase D): involved in, IDA PMID:15760304; IMP PMID:16605240; IMP PMID:25757720; ISS; 3 more
- Pla2g4e (phospholipase A2, group IVE): involved in, IDA PMID:27399000; IDA PMID:29447909; ISO
- Plaat1 (phospholipase A and acyltransferase 1): involved in, IBA; ISO
- Plaat3 (phospholipase A and acyltransferase 3): involved in, ISS; IBA; IEA; ISO
- Plaat5 (phospholipase A and acyltransferase 5): acts upstream of or within, IDA PMID:19000777; ISO PMID:19000777 | involved in, IBA; ISO
